Structure: MSpaaaap
Species: Caenorhabditis elegans
Database: Alliance of Genome Resources curated wild-type expression
Description: embryonic cell
Identifier: WBbt:0005914
Parent terms: is a embryonic cell

Genes expressed here (2):
- egl-18 (Putative transcription factor egl-18): (Nematoda Life Stage, in situ reporter) PMID:11532911
- elt-6 (Transcription factor elt-6): (Nematoda Life Stage, in situ reporter) PMID:11532911
